# Orofaciodigital syndromes

Organism: Homo sapiens
Source: Enrichr library Rare Diseases AutoRIF ARCHS4 Predictions
Set type: genes associated with a disease
Resource: https://amp.pharm.mssm.edu/geneshot/

Genes (200):
ACOT11, ADAM32, ADAMTSL3, ADGB, AGBL2, AGO3, AL023806.1, AP002962.1, AP4S1, ARHGAP28, ARMC3, ASB3, ASPA, ASTN2, ATP9B, BLOC1S6, C1orf87, C2orf81, C4orf36, CC2D2A, CCDC122, CCDC125, CCDC146, CCDC169, CCDC30,
CCDC40, CCDC60, CDHR3, CDKL5, CEP112, CEP126, CFAP206, CFAP221, CFAP263, CFAP43, CFAP45, CFAP46, CFAP52, CFAP54, CFAP65, CFAP69, CFAP70, CFAP74, CFAP91, CHST6, CIBAR2, CLN5, CLXN, CSPG4P12, CYB5R5,
CYSLTR1, DCDC1, DMAC2L, DNAAF1, DNAH10, DNAH11, DNAH12, DNAH2, DNAH3, DNAH6, DNAH7, DNAH9, DNAI1, DNAL1, DNALI1, DRC1, DRC3, DRC7, DRC8, DRC9, ECT2L, EFCAB12, EFCAB6, EFHC1, EPB41L4A,
EPPIN, ERVW-1, FAM221A, FAM227A, FAM228B, FAM241A, FAM47E, FAM81B, FANK1, FBXO15, FGF13, FHAD1, FRK, FSIP2, FTO, FYB2, GOLGA2P5, GSTO2, HELB, HNRNPA1P54, HOATZ, HTN1, HYDIN, IFT172, IFT22,
IFT38, IFT81, IL5RA, INO80C, INTU, KCNV1, KIAA1328, KIAA2012, LDLRAD1, LRRC74B, LRTOMT, MBD5, MCF2L2, MEIOC, MIPOL1, MORC4, MORN3, MPV17L, MTRFR, MYCBPAP, MYLK3, NEDD4, NEK10, NOPCHAP1, NPHP1,
NWD1, NXNL2, ODAD2, ODF2L, OLA1P3, ORC4, PAAF1, PACRGL, PCDHA4, PGM5P2, PLEKHA5, PPIL6, RASEF, RFX3, RP11-124L9.2, RP11-307A17.2, RP11-455G16.1, RPAP2, RPS6KA5, RSPH1, RSPH10B, RSPH10B2, SANBR, SAXO2, SFT2D2,
SHISA9, SLC14A2, SLC27A5, SLC35E3, SNTN, SPAG6, SPATA17, SPATA6L, SPEF2, SRD5A1, STK33, STPG1, TCF23, TCTN1, TCTN2, TEX9, TIGD1, TMEM182, TMEM212, TMEM231, TMEM232, TMEM45A, TMEM67, TOGARAM2, TSPAN19,
TTC7B, TTLL9, UGGT2, VWA3B, WDPCP, WTIP, XPNPEP3, XRCC2, ZBBX, ZBTB8A, ZBTB8B, ZC3H11D, ZDHHC15, ZNF26, ZNF280D, ZNF37A, ZNF382, ZNF445, ZNF471, ZNF519, ZNF621, ZNF670-ZNF695, ZNF793, ZNF891, ZSCAN30
